Transcription factor: MESP1 (mesoderm posterior bHLH transcription factor 1)
Species: Homo sapiens
Database: ChEA3 tissue library, liver
Content: genes co-expressed with the factor in samples of this tissue

Co-expressed genes (300):
RPS19BP1, LAGE3, CYC1, COMTD1, DNPH1, FAM174C, MRPS11, CCDC107, MRPL12, MRPL41, SHARPIN, THEM6, MIF, OXLD1, CLPP, POLR2L, MRPS34, BOLA1, ECE2, DUSP23, FBXL15, YIF1A, NDUFS8, PYCR3, NAXE,
COA4, SCAND1, MESP2, TMEM160, SLC67A1, PRELID1, COX6A1, NAA38, GADD45GIP1, AURKAIP1, CISD3, TIMM10, MRPL55, COX5B, HRCT1, UQCC3, TIMM13, COX5A, ATP5F1D, SSNA1, NDUFS6, ANTKMT, MICOS13, GUK1, THAP7,
SCO2, RAMP1, RPP21, ANAPC11, MCRIP2, CUTA, RP11-259G18.1, NDUFA11, BLOC1S1, NDUFAF8, MRPL4, ZMAT5, CAMK1, METTL26, EXOSC4, TMUB1, ANKRD39, PTRH1, SELENOH, C1orf35, POLR2F, PIN1, NUPR1, AC007325.4, NHLRC1,
CLN6, MRPS18A, PPP1R16A, MRPL28, COX14, DNAJC30, PMVK, BAD, MRPL34, ORMDL2, PEX16, CIAO2B, HIGD2A, IDH3G, MCAT, SAC3D1, COMMD5, ELOB, MZT2A, FAU, JOSD2, TUSC2, IMP4, NDUFA7, RNASEH2C,
MRPL43, CGREF1, TRAPPC5, ACOT8, MRPL57, TMIE, ZNHIT2, IMP3, CTSD, SNAPIN, NME3, EMC6, POP7, NDUFB7, UQCC2, MAF1, ALG3, NDUFB10, SCAMP3, TRAPPC6A, MRPS26, CHMP2A, MLST8, ATP5MF, RAP2CP1,
REX1BD, NDUFA3, KRTCAP2, STRA13, GPAA1, NT5C, RPP25L, NHP2, HGH1, CHCHD10, SLC35F6, NAA10, MOSPD3, GPX1, UBL7, MRPL2, NAPRT, ZNF428, FLAD1, EBP, NDUFB11, CCDC124, PFDN2, MYDGF, C2CD4D,
ALKBH7, C19orf25, SLC33A2, TRMT61A, JTB, NDUFA8, ATP5IF1, TMEM150B, ZNRD2, COA3, ATP5MC1, C15orf61, GPX4, SURF2, DHRSX, MRPS24, TMEM161A, NDUFS3, COMMD4, MZT2B, RPLP1, NDUFB2, DDT, TIMM29, TPGS1,
ALG12, ABHD14A, SSBP1, RPL26L1, COX8A, NUDT14, FBXW5, APOE, SIVA1, ANKRD16, NFKBIL1, DOLK, PTGES2, EIF4EBP3, EIF4EBP1, RAB5IF, PUF60, DPM3, POLR2K, EDF1, SPR, SDHAF1, C19orf53, TIMM8B, TLCD1,
NDUFB4, MRPL38, CPTP, NDUFA13, FDX2, SIGMAR1, LSM4, FAM3A, MTLN, MRPL24, FIS1, HS1BP3, SNRNP25, WDR13, NUBP2, CHADL, TAF10, TRMT112, PTRHD1, NAA20, SLC67A1-AS, PYM1, UQCRQ, COMMD3-BMI1, MRPS16,
TSR3, XXBAC-BPG181M17.5, UFSP1, PDF, CISD1, STX10, PUSL1, MRPL23, FIBP, TIGD5, UQCR11, NDUFA2, POLR2J, AIMP2, BCL7B, RNASEK, PSMG4, CUEDC2, ZNF511, CCDC51, MRPL58, CYB561D2, ZNF837, DDRGK1, NCBP2AS2,
PSMD4, TIMM17B, RHOD, FAM50B, GLRX2, PEX39, GHDC, PHF5A, MRPL14, SPATA2L, CDK5, MRPL16, ZNF775, MDH2, TMEM120A, MALSU1, PHPT1, COA8, RNH1, SLC25A5, TMEM9, PTPMT1, CCL15, IDH3B, PGLS,
SDF2L1, MEA1, B3GAT3, MLX, VPS28, APRT, DOHH, RP11-977G19.10, CLTA, MRPL27, ATPAF2, ZNF706, BANF1, AC009133.22, HDDC3, ZFPL1, ARF5, HSPBP1, MAGIX, RHBDD3, LAMTOR2, WDR18, SLC39A3, ENY2, TXN
